Organism: Homo sapiens
Source: Harmonizome dataset ENCODE Transcription Factor Targets (part 1 of 4)
Set type: transcription factor
Association: target gene-transcription factor associations by binding of transcription factor near transcription start site of gene
Measurement: transcription factor DNA-binding by ChIP-seq

Genes (10915):
ACSL4, DLK2, KCNK15, NCOA6, HTRA2, MIR4540, KLHL28, MYH9, CDC42EP2, IL6R, ADCY4, LRRIQ3, LTB4R2, IRX2, COL6A5, EPHB6, LYRM1, CATSPER2, CHCT1, AMER1, ICAM2, ABCA2, CNTNAP2, ABTB3, CLIC2,
BPIFA4P, ADCY1, KIF1C, MIR620, ALKAL1, FOXP1, MREG, FHOD3, ACTR5, CDH23, EXO1, LCAT, CLDN22, FAM138C, MBLAC1, INPP4B, NEUROG2, GNG5, PDE8B, BCAT2, LOC100129620, P2RX6P, LOC100126784, KIF1A, MAML2,
PHF2, CARD11, DCAKD, H2AZ1, CBLN3, OPRL1, NSUN2, KCTD17, FANCC, CELA1, CARD10, CLN8, MT1IP, CENPH, ERGIC3, IFT57, PIERCE2, MDGA2, CNOT11, EPB41L5, MAP4K3, EIF3H, APOC1, IL38, CLHC1,
DVL2, KLHL4, CCDC170, KIF4B, C11orf16, ATP6V1G2, ARHGAP22, KCNK6, ATRNL1, LHFPL6, ASTN2, APOOL, NCOA3, AVL9, MIR1973, ABL1, BRIX1, HDAC8, LOC642846, BOD1L1, AFG1L, OSBPL3, CCDC127, PHOSPHO1, MAPKBP1,
INHA, ABHD15, AKAP13, GDAP1, INO80D, KLHDC3, CBX7, POLD2, METTL2B, PIK3C2A, PGS1, BLOC1S2, METTL17, CYP4F3, PIGY, DLGAP1, PBK, RHEX, LOC730668, P2RY10, ODAM, NLRP10, BDKRB2, NME7, FAM222A,
FAM174A, AGTR1, GPC6, CHMP1B, IBTK, ACBD4, CIMAP3, CEMP1, ETFBKMT, H2BC4, ADAM12, HNRNPF, EIF3K, PPAT, IWS1, DDX56, PAMR1, NFKBIL1, KCTD8, EFL1, CD276, CPT1A, PEX3, RADX, ASIC1,
EHD1, AMPD3, DGKQ, EEF1AKMT1, CCR10, PACSIN1, CCP110, CLYBL, LOC728175, CCDC34, ARFGAP1, PDZRN3, NAA20, CBX1, CLVS2, ADAM32, HOXB5, CNOT6L, HFE, DR1, LEO1, FNTB, MSL3, GUSBP4, FANCF,
IGF2-AS, ADRA1B, ANGPTL6, INF2, MYO1G, H3C13, AK8, KCTD16, LIPG, ANAPC5, PCDHA8, CFAP157, LINC02875, ANKRD2, KIF23, CAB39L, MIR3154, AMBP, GNG10, ESYT2, MRPS22, CCL22, ADGRV1, NME5, P2RY13,
ADAMTS13, MDK, MGARP, PHF21B, DNPH1, KIF15, NSUN6, ACAD9, CD300LF, ALK, OXR1, ANAPC10, POLR3C, GPR55, CAPN8, DAPK3, CELF3, GFER, NSUN7, CUL7, EPHA6, MAGEA12, EXD2, PGAM1, FKBP3,
LRRC40, C9orf40, CAPN1, CYP26A1, LINC00310, NKAIN1, ARHGAP5-AS1, BTBD7, PLK1, AQP7, FLRT2, HSPBAP1, POFUT1, CYB5R4, HEBP1, ITGB7, ICOSLG, GIMAP3P, MRPL38, COX19, PIGX, DCAF8, ESD, DENND5A, KLHDC4,
ANAPC16, GUF1, CTBP1-DT, HSPA12A, LOC100132352, KIAA1549, LEMD2, CCDC57, GSS, KIF22, NKAIN3, HSBP1, OR4F3, CYCS, BEX3, CLIC6, MIR4520-1, FMO4, FREM3, HS3ST3A1, NHSL1-AS1, NPAS1, PARVB, ENDOV, MLLT6,
FOXK2, MIR1292, GRIN3B, EBI3, MTR, ADIPOQ, MIR9-2HG, BICDL1, KGD4, AMER3, MTMR3, DNAH6, ENPP4, ADAP2, DRAP1, FMO5, FAM86C2P, ABCE1, GPANK1, MRPS5, LOC100130992, ASGR2, H2BC7, LOC100507600, CBX5,
NUP62, CD209, PELI3, PIP4K2A, HOXC11, CSNK1G1, NKPD1, GOLT1B, CNKSR1, CABCOCO1, GAB3, BPNT2, IGF2BP2-AS1, CLU, PDK3, LOC606724, BMP3, RIPOR1, DACH1, E2F8, ERLIN2, NUDT5, BOLA1, PMF1-BGLAP, NOSIP,
MCM7, POFUT4, CMTM6, NTN3, MACF1, INTS5, FGF19, ALG8, FRMD4B, NUDT19, LOC339166, HNF4A, CD164, FRK, BCL2L13, DYNC1LI2, DRC12, CAMSAP1, CRTAC1, EIF3I, MED6, MIR663A, MIR4523, LYSMD2, MFN1,
GOLGA6A, MNX1, BOLA3-DT, MCMDC2, MANF, GJA1, HYPK, MAGI2, CAT, FER1L5, NMRAL1, CIBAR2, IER3, LPAR5, PLPP2, CSTB, MIR449C, PDE1B, FAM111A, LOC100505795, AP4E1, ATG2B, DTL, AIF1, NINJ2,
HMGCL, KCNAB2, CUX1, CACNB2, APBB1, HBQ1, ADAM28, CFAP144, LOC375196, GRM3, OXTR, HCCS, LRRC1, LINC00474, AP5S1, CDK16, APLP2, FOXD1, LOC728554, MYLK, LAMP1, ASB1, GPX4, NDUFAF1, MIS18A,
ATG4C, CCDC77, MIR3165, CMC2, GOSR2, HNF1A, KCND3, MPP2, ICAM5, COPG1, NEDD9, POLH, CLUHP3, CCDC186, NRAD1, NRBF2, ATP9A, FAM66D, CDKL3, LOC440434, FOXL1, AGPAT3, PIAS1, IFFO1, PLPP3,
DUOX1, HMGN5, CNMD, LOC100499194, ATF3, PAX7, FLJ13224, CAMKK2, EOGT, PHLDB1, FGFRL1, GABBR1, AAAS, PIK3C2B, PNCK, LPP, ADA, MIR1181, GLCCI1, EGR1, KCTD10, FOXO1, HNRNPDL, ACTR1B, FUBP3,
LHFPL5, BAG1, DUT, NEDD1, ADAMTS1, ERCC1, CALM3, C6orf52, CPVL, LAMB2, HTR7, HERC1, ADAMTS17, CDR2, LSMEM1, MAF1, NR1H3, POP4, IFT43, PPAN-P2RY11, GPRIN2, HACD1, CRADD, HEXB, ATP5MF-PTCD1,
KIAA1217, CTNNBIP1, PALM3, PNMA8B, LOC728323, INPP5K, MOCS2, NCCRP1, MINAR1, DNAH7, MN1, NPC2, MIR124-2, MARCHF5, CHRNE, PMS2P1, M6PR, LOC100288846, BROX, FLJ36000, WASHC4, PGM3, MIR205, CGB1, HAUS4,
KLHDC9, NFRKB, ARL2BP, CDCP1, DEF6, AVPR1A, DCP2, NTSR1, ERH, ACTB, COMMD9, MIR93, ASPHD2, KBTBD8, LTA, CCDC160, CXXC1, PEX1, CPLANE1, BTK, MAP3K12, CAV2, ATN1, LAMC3, COQ6,
AHSA2P, KDELR1, SIRAL2, OGFOD3, NAV1, MIR4485, NME2, CTNND1, KRT86, COMMD7, MS4A1, ADSS2, MIR9-1, DAND5, ADCK5, ALS2CL, GALC, SACK1F, KRAS, ABCB6, MYL6B, GTF2H2, CANX, HOXD8, EIF2S1,
POPDC1-AS1, HBM, FAM107B, MAD2L1BP, CPM, HIF3A, EXOSC5, DEDD2, BAIAP2, XTBD1, DOC2GP, CLIC4, MORC4, DPY30, CSF2RB, KLHL2, MIR4781, DPH6, CIBAR1-DT, NEO1, LIMS1, HBS1L, ANKRD26, AKR1B15, ANKRD35,
GJB1, OPA3, GRB10, PLEKHG1, NSF, PAWR, OXNAD1, GPR135, CORO7, FKBP11, NAP1L1, GLI1, NUP153, DACH2, LOC100093631, CNNM4, PEPD, LRR1, FAAP24, MTRNR2L4, ANKRD18DP, ANKRD9, MIR1306, C20orf203, KTI12,
MORN1, DNAJB13, GPR3, MAPK8IP3, KDSR, DSCAM-AS1, TIMM29, CLTCL1, ANKRD22, LOC90246, FAM163B, HRK, MST1R, MRPS24, DRC11, C8orf44, NPFF, LTO1, ATXN2, MISO1, EMILIN2, BHLHE23, FTCDNL1, C1orf210, PATJ,
GPR183, KCTD13, EPHA1, LZTS2, PMM2, ENSA, ANKRD50, GIT2, ANAPC4, ARSK, CDKN3, FMO9P, CASTOR1, CCDC9, FAM13C, CASC15, H3C2, MIR3678, RUBCN, HAUS1, LOC100289561, PCDHB13, EDNRA, MTHFD1L, ERCC6L2,
PLIN3, LDB2, GRHL1, DYRK3, CD2, CPSF2, FAM138F, MIR96, ACTN2, CTAGE7P, MRRF, GPS1, NEMF, KCTD11, CCSER1, LRRC3B, PRKN, NELFA, FNDC5, DTX3, ECI1, MIR670, MAPK11, NRK, G0S2,
EML6, BHLHE22, ABCC3, CCDC66, FBXO9, KIF24, ARL10, CALCB, POU3F4, BSN-DT, B2M, MMP23B, ACP7, CDC26, MIR612, LSM14A, LANCL1, ITPR3, CREB3, ARL14EP, POLD3, PHF14, NANOS2, MAST1, EPS8L1,
DEGS2, NPHP1, LPCAT2, EIF4G1, BABAM1, MORF4L2, CCDC86, NKX2-1, PALB2, SHISAL2A, EPRS1, CNPY4, FRG1, FERD3L, DNAJB14, HSP90AA1, NOD2, NCKAP5, NR1D2, DPF1, DDX3X, NIPA2, MIR23A, ANAPC2, LIAS,
HOXD13, MRPS9, ATP2A1, MTNR1B, EIF3G, PLEC, ANKRD12, KLHL17, MRPL4, PARP6, FASTKD1, FADS2, LILRB1, GPR137, FAT1, DMAC2L, KANK1, MAGED4B, ACTN1, GUCY1A1, BSN, DISC1, MIR2110, CLDN9, LINC03042,
KCNH1, LRAT, PLA2G4F, BMS1, ADD3, FBXW4, AGXT, CLDN19, ACSS2, MAN2B1, CD302, KIAA0232, H2AC14, COL4A1, CFAP57, PFN4, LOC654342, LKAAEAR1, GRIK3, MIR18B, GLS2, DDAH1, LACC1, PCNP, ATP1B2,
DOK3, DDX55, GDAP1L1, HIP1R, ADCY8, DSCC1, ITPRIPL1, GRB2, GLYATL1, AGL, ANG, TMEM266, KLF16, SACK1E, PCDHA11, LOC100271832, CCT6A3P, AGFG2, IL11RA, GLRX3, NAA16, DST, MTCP1, IARS1, DOCK4,
LOC642852, OIP5, LOC728392, MADCAM1, EIF4B, MIR199B, CHMP4B, CLN3, CD79A, GEMIN6, LGR6, NACAD, DESI2, CHRM2, FAM153CP, FABP5P3, CA5B, CTR9, POU3F1, POC5, FAP, MZF1, PARVA, AGPAT4, CASTOR3P,
NYNRIN, NSD1, CBLN4, DZANK1, G3BP1, LRRC8E, HACL1, ISCU, GATB, BLTP2, ARPC1A, MPPE1, ARID3B, C10orf53, CYP2R1, DNAH9, MIR4724, EFNA5, PNPLA8, GTSE1-DT, E4F1, NOXA1, MRPL32, KAT6B, PIK3IP1,
IRAK4, CPT2, KCNF1, MED19, FAM241B, NUP42, DHODH, GMPPB, ACAT1, KIF2A, CD79B, DIRC3, ARHGEF6, AMPD2, ALX1, FAXC, LYN, CCDC144A, CFDP1, KIAA2013, ATP6V1B1, DRC4, ABCA3, LOC100130950, CRABP2,
AHDC1, HIP1, CEP57, GNAO1-AS1, ABCA7, ABRAXAS1, ASPHD1, GHRL, BCRP3, MLYCD, EPHX2, DPP6, NOC3L, FAM163A, CHST1, QTGAL, MRPS23, CRISP3, ABTB2, COBLL1, MIR4648, ELMOD1, F11R, ARHGEF7, AKAP8,
KCTD18, GZF1, MIR3692, FANCE, ACADM, NALCN, MIGA1, CFLAR, DGAT1, HCN1, PSME3IP1, PMEPA1, ATXN2L, CC2D2B, AFAP1-AS1, LMBR1L, HELB, NNT, FZD9, MED27, GPER1, EXD1, EPS8L3, CDKL5, EVA1B,
NLGN2, PLIN2, NCAN, NADSYN1, MAGEE1, MIR423, CA13, DHRSX, OLFM1, ADAMTS14, DLG2, IFT88, DNAJB9, HSDL1, GGT7, FAS-AS1, CCSER2, LOC284080, CNTN5, FAAH, NUCB2, NTMT1, DNAAF4-CCPG1, PIK3CD-AS1, CCDC47,
ARHGAP18, ANKRD20A4P, PET100, OTOP1, GTF3C1, LIN37, DNM3OS, MAGEB10, HTRA3, MAST4, MC1R, ART1, ANGPT1, DRD5, NCSTN, AK1, NCEH1, MYO19, AMDHD2, DIPK2A, POTEF, PDCD7, LOC727710, GLRB, ID2B,
CLDN4, GOSR1, HAUS8, C10orf88, NPC1, GUSBP5, DNAJC27, GDF7, HSPB8, ELP2, LARS1, MALSU1, LDLRAD3, NMB, MSL1, LARP1B, ASB16-AS1, ATP6V1C2, LTBR, FBXO33, BHMT, CIMAP1D, KRI1, NUBP1, FAM120A2P,
EN2, B3GNT9, GNPDA1, PKD1L3, CEP128, NIPSNAP1, BCAS4, COG6, CFAP184, INTS10, CYB5B, FBXL3, MPP1, MIEF1, KLHL29, LONRF2, KCTD9, HADHB, CPNE1, BARHL2, KANSL1, SPINDOC, KCNE1, MPLKIP, MAP2K2,
NSA2, CCDC51, MICALL1, MTBP, AP1B1P1, DERA, LEMD3, MIGA2, FAM86B1, NEXN, GABRG1, OSBPL9, HERC2P2, BAGE4, ADPRH, EFNA3, MIR483, FRYL, PLEK2, GPC4, PHF11, KCNJ11, CHP1, DKKL1, ARFIP2,
MTURN, PCP4, LSM4, TENT4A, LEPROTL1, KLF9, ARPC4-TTLL3, GINS4, CCSAP, METAP1D, ACTR6, POPDC1, FDFT1, FBXO5, NOS3, HOXB13, MAN1A1, MRPL47, CASC2, ANKRD18B, MGAT1, RUMY2, CNTLN, HSPA6, ATP5F1B,
DNAAF11, GRIA4, DNAAF2, GYPA, KCNK1, NKAIN4, ATXN7L3B, HDHD2, GPR26, LOC100129917, DDX17, C3orf38, ANK3, AIPL1, MIR4497, MIMS2, ANO1, DAPK1, PHLDA3, ITIH4, LOC554206, CTTNBP2NL, MAPKAPK5, OR2L13, IGSF22,
CWF19L2, ACAD8, PLEKHF1, PFN1, PLEKHA8P1, FOXC2, KCNK9, PARD6G, FEZF1, EGFL7, FUT2, CLMN, LOXL1, GOLGA6L9, FLVCR1-DT, GPR68, GPR150, LIG4, C1orf122, MIR4472-2, NDUFV3, HEATR6, CDC42EP3, KIFBP, LOC100505666,
LRSAM1, NTPCR, DDRGK1, LIMS3, MIR1469, LRRC61, LMCD1, CECR3, PAQR9, CD300LG, PNKD, CABP7, PEX7, CARD19, BRSK2, GDAP2, CHCHD10, EIF2B5, NFIL3, APOM, BMI1, MOSPD2, DAP3, CD38, KCNK17,
OS9, C12orf56, DNAH1, DCUN1D2, CLCN4, IZUMO4, CCT7, DNAJB11, CD180, MIR3936HG, DLL4, ACOT1, NAA80, HSBP1L1, DDX24, BTC, ACE, IGFLR1, LY9, CCDC124, AK9, F2RL1, MAMDC4, MMP24, PCDHGA10,
ADAMTS20, MKNK1, MGC12916, KHDRBS1, NAIF1, ETNK1, NOS1AP, PAXIP1, BANF1, IMPDH1, GPR161, LRRC10B, ANKRD45, MPZL2, GNG2, LZTFL1, MIR3619, TEDC1, EME1, ANKH, GRIN2B, SLC49A3, FRMPD1, DCAF13, NHSL1,
CSRP1, NIBAN1, CEP85, CERS2, MIAT, HNRNPUL1, H2BP2, CAHM, ELP1, HPF1, ABCC8, CNTROB, CSE1L, CFL1P1, PERM1, CDK7, FDXACB1, MIR3661, ADRA1D, MTARC1, CIITA, IL20, MIR19B1, PABPN1, GPR176,
ELMO2, MIR155HG, AASDH, PLLP, CTXN2, CPQ, COL26A1, KLHL1, IMMP2L, LIPA, DEMA1, BLOC1S4, SHISAL2B, GPKOW, MIR641, ATG4B, MANBAL, COL8A1, RLIG1, KCNA4, DMAC2, CD200, CELF4, PCNX4, MTFMT,
NDFIP2, CAMTA1, WHRN, HEG1, ATG12, POLD1, CADM3, GNA15, PAXBP1-AS1, HRCT1, ANO8, ERF, H2BP1, NTNG2, EEIG2, GLTPD2, DRC1, PNMA2, KIFC1, MTG2, ATRX, PDE5A, MTIF3, PIKFYVE, MTRNR2L3,
ELOVL6, ANXA11, GPM6B, SINHCAF, UQCC6, CPD, LOC148413, H4C15, DCTN3, GRIK4, MYH14, ANOS1, KBTBD2, LOC647323, DSCR4, NEIL3, BMP5, HOXA13, GNAS, PABPC4L, COMMD10, C1S, LRIG2, DET1, PAQR7,
MFAP3, ADARB2-AS1, CCNI, ATP5MC3, CAND2, P4HB, BCL7A, MORF4L1, MIR125B1, GPT, JPH1, LRRC55, PCSK5, FOXN4, NDUFA12, GPR18, ATP2B2, KAT2A, POLR2C, ANP32E, INIP, CCDC107, P3H1, MIR148B, CHIC1,
DVL3, MSI2, CDKN1C, DRC10, POP7, HAT1, NSUN4, MISP, DDX52, CYB5R1, MRM1, DCAF11, DARS2, GMPPA, PAIP2, OFD1, CFP, NLRX1, LINC02880, LCTL, ARFIP1, NLRP6, POLR2M, BABAM2, ALDH1L1,
PARP15, KDM4A, MAPRE2, LTBP2, GSC, ANKS1A, GPRASP1, COL27A1, PLEKHG4, FAM241A, FOXO3, POLD4, GLRA1, L3MBTL4, CTH, NAALADL2, MIR3610, FOXE3, P2RY2, BLOC1S5-TXNDC5, IKZF4, ETS2, LOC642361, MST1P2, KCNE5,
PABIR3, ARMH1, IFT46, EPHA8, MYCBPAP, METTL18, HBA1, PHF13, MIR193A, CENPA, HMG20B, EIF6, CREM, GTPBP8, DPP7, PLEKHA7, ACTR1A, AADAT, A2M, CAPN5, ICE1, P3H2, LGALSL, CDO1, CLDN5,
CISD2, CTNNAL1, BFSP1, CCNP, FZR1, AMMECR1, MACROD2, B3GALNT2, PLCB1, NFATC1, NUDT6, MICAL2, KIAA1671, B4GALNT1, FABP5, MIR614, MMP28, AGPAT5, MIEF2, HOMEZ, FAM197Y2, PRXL2A, ACY1, TASL, NAB1,
ARMH4, AQP10, IQGAP3, CDCA5, CMBL, CHMP3, DIRAS3, LIG3, MIR17HG, KCNJ8, COPB1, NHSL2, ATP10A, MYBPH, DAAM1, MIR3936, IGFBP2, DACT3, H2BC3, CNRIP1, GATA6, LMAN2, NEK11, MANBA, CFAP276,
MIR1260B, EFCC1, NPTX2, KCNC4, CRKL, MRPL19, GCC2, ECRG4, AKR1A1, MESTIT1, GNAL, LINC01194, GABARAPL1, HAS2, CSMD2, NAT8, GYS1, MDFI, JAG2, CALHM1, ATP5ME, CAMK2N2, ATP6V1H, NAPSA, FOXP2,
BCAR1, CCN3, CDK5RAP1, ARSI, DDO, MIR4256, DUS1L, FAM219A, NDUFA13, IGDCC4, LINC00323, NDUFAB1, TMT1B, LMNB1, GATD1, PLPPR2, ATP5F1E, H2AC25, NNMT, CCDC40, CHCHD6, LIPT2, MED13L, MXD3, NUDT10,
EBF2, PACS2, MRPS25, C16orf54, OLIG1, CYP39A1, BICRA, ESX1, ARHGEF10, NEFH, PISD, ACTC1, KYAT1, NAGS, GNAQ, OSCP1, APBB3, ETF1, AIM2, EGR2, PIGU, CALB2, METTL22, IKBKE, DYNLRB1,
ASAP3, FAM91A1, CHCHD4, COL5A1, FXYD7, ARFGEF3, CUL5, CFAP300, JMJD6, NSUN5P1, FIGLA, GPR108, PHLDA2, BEX2, CGNL1, EXOSC4, GAB2, AP4M1, CYP46A1, CDON, JDP2, COQ10B, DOCK11, ANKRD55, LAT2,
C14orf93, GTF2IRD2, CDC7, PDE6D, LOC100128239, ARHGAP31, IVNS1ABP, ELOVL4, PER2, CCBE1, OXSR1, PCID2, PLK3, ADAMTSL3, RRM2, ADNP, MRPL30, LTAP1, LDB1, INSR, CT62, BRD10, CNTD1, LINGO1, MIR1236,
ALB, PDP2, APOA1, CLDN6, COG7, ADGRL1, DUX4L5, LRP1, FBXO17, CSTF2, DMRTA1, CTSV, F8A2, PITPNA, KLHL40, KDM2B, MCM3, MKX, HOXD10, NYAP1, CNPY3, SLC71A3P, LIMS3-LOC440895, AXIN1, CLN5,
ACSS3, DGUOK, LOC100506990, ESYT1, KCND1, MIR124-1, PC, AZI2, KLHL5, CTNS, FGFR1, UTP25, LRRC41, MDH2, IGHMBP2, NFE2L3, AQP5, ABHD5, ITPA, HMGXB4, MFGE8, NIPSNAP2, GJA10, CAPN10, PARVG,
BNIP2, EED, FAN1, NRARP, PHF23, GNAI3, ACTR10, LARS2, GRM2, LSM14B, HCN2, CHST15, LDHB, OIP5-AS1, DDIT3, LOC344967, P4HTM, EIF1AX, PABPC5, HNRNPR, LY6G5B, GTF2H5, PNPLA5, C3orf52, MOK,
ANKIB1, PCCA, CCDC126, MIR3155A, GBP4, CCDC91, MPRIP, H2BC13, VSIR, ANKHD1-EIF4EBP3, SPMIP3, COPS5, LOC100131496, LRRTM1, CDK8, MT3, MCM9, MIR1247, BATF, MIR4281, FTH1, CYB561A3, ARMCX6, METTL24, MIR203B,
ARV1, CRH, ANKRD1, PIGW, GJB3, CD99L2, FAM90A1, MIR132, MBOAT1, H1-1, ERI2, FEM1A, ABITRAM, ARAP2, HEMK2, PNLIPRP1, NICOL1, MIR219A2, HOXB1, NDUFS2, HDAC10, MAFB, BMAL2, DNM2, NOC4L,
HECTD3, FLJ33534, PARP9, NRN1, METTL21A, CIMIP1, NPAS4, PKIG, MEIOC, C12orf60, NUDT8, HEXD, DPH2, PHGDH, GSTM2, LYZ, BST2, LRRC27, PCDH1, ATMIN, MVB12A, AURKB, GFPT1, CEACAM22P, NAPRT,
CBX2, ALOX12, MRGPRX3, EDC4, CCDC144CP, CACNG7, DPY19L2P2, CALM1, DHH, BAIAP3, EMC4, PAPPA, CBX3, IFIT1, PFN1P2, ATXN7L3, COX10, CHPT1, CLIC1, ACCS, DHX32, LOC100130238, DBT, ITM2B, NOTUM,
MIR554, GUSBP3, GRTP1, DPYD, IPO5, NBPF15, CWC25, NFATC2IP, DYNLT3, FOXH1, JAK2, NOTCH2NLA, MIER3, RIOX2, CERS6, MRAS, LOC100132062, BRAF, LOC100507346, LINC01465, PMP22, NCBP2, CHTF8, CACNG8, PIGG,
FRS3, CPSF3, ASB3, CYP2A13, PKN2, LGALS3, IDH3G, MRTFA, DLEU2, PPAN, HDAC7, MYO5B, BASP1-AS1, CDYL2, BMERB1, AP1S1, LY6D, KPNB1, KLHL12, MOSPD3, FNIP2, IL13, BCL2, PNISR, HAAO,
KRT24, EML4, CDK18, OR1E2, KLHL15, ARHGAP40, GRB14, CLDN7, CCDC175, MIR659, FMR1-AS1, DNAAF19, PODXL, NDUFV1, AGO4, SLC49A4, MGMT, C11orf58, AMOTL1, CACNA1D, C6orf62, MARCHF8, E2F6, NOXO1, HNRNPA2B1,
KATNAL1, C1orf174, CD9, PDAP1, FRAT2, HIF1AN, LITAF, NUDT4, LOC728739, DOCK8, NDC1, PARM1, H4C5, BRD9, NSUN5, NEURL4, CDH22, NOG, MIR647, AGAP11, MTCH1, POMZP3, PCBD2, CCPG1, NCKAP5L,
GLUL, KATNA1, NADK, BAK1, LOC155060, MIR3180-3, LHFPL1, MTX2, LOC729966, NOL7, CTPS1, IQCB1, MESP2, MYBBP1A, LIN28A, DRD4, BIRC5, G6PC3, ALG10, GALR2, CUEDC2, DDX10, NUDT9, OPHN1, IL2RA,
TSLIG3A, PLCD1, H3C1, IL1RAPL1, CIAO3, LRP4, MBNL2, ASH2L, KIRREL3, ATAD2B, NUCB1, ATRN, NEFL, ANKRD13C-DT, BCAS3, DCHS2, CLIP2, LMAN2L, PHOX2A, ADGRB3, FN3K, C2orf78, CRB3, IGLON5, IER2,
ITPKB, FIGNL1, PMPCA, HES1, PCSK2, CREBBP, MIR155, IGFBP3, LRCH1, ANO3, CABIN1, BCL6, KCNH3, COMTD1, MTHFD2, NUBP2, CCDC80, MRPS26, LOC100288778, GTSE1, CALU, KCNE4, CHRM1, ARPIN-AP3S2, GEMIN7,
GPX8, PUDP, DOCK7, LRATD1, ADGRF4, EIF2D, PEX12, INTS6, DENND6B, ALDOC, CXCL3, FREY1, DOK6, MAGIX, NR0B1, NPR1, FBXO27, DCLRE1B, CNPY2, LRRC63, ERI3, GFRA3, CKB, CFAP65, GRAMD1C,
TIMCC, FAM47E-STBD1, CXCL14, LOC100272217, HBP1, MIR1229, HUS1, HNRNPK, ACOT9, GSTP1, GAK, GALNT16, CYYR1, HDGF, KIF7, ATP1A1, FAM217B, DCBLD2, MGA, HSP90B1, CCDC150, LOC152225, FOSL1, AP5B1, MIR326,
AP2A2, LMNTD2, LRRFIP2, ATG5, DNAJC24, CIC, LOC100289656, LINC02913, FOSB, MITD1, CTHRC1, DRAM1, LIMS4, VMA22, MMP9, NEIL2, BRPF3, CDADC1, ARF5, MIR4258, MAMSTR, AMZ2, PCDH10, CLPX, MIR4665,
LST1, MAML1, HMGN2, C21orf91, HM13, APOBEC4, KLHL42, MYSM1, PARP4, KIF5B, GALE, PCNA, NRIP1, FAAH2, MPP7, ALPK2, IL7R, PNMA1, GPN2, ARID5A, CDC42EP5, PPFIA1, GLDC, MIR4746, LSM7,
GNG7, ADCY5, ENO1, NDUFB3, MARCHF1, ANPEP, IL18, PDPN, HMBS, NAP1L3, H1-10, LINGO2, NUDT12, HOXA3, GCC1, PDHA1, HINT2, PEX10, PELI1, EARS2, MIR3656, MMGT1, NPR3, PGGHG, ELP5,
ETAA1, MIR9-3, NUDT18, GRK6, HOXA1, GCLC, KLK6, EGFL6, CISD1, NLRP14, AVIL, BRCA2, FER1L6-AS1, HSPA12B, DGLUCY, C1D, MIR4500HG, ARHGEF16, FOXJ2, SLIRP-OT1, LOC643542, MIF4GD, FADD, CHRFAM7A, RTL8A,
MIR152, PCGF1, DPY19L4, ATP6V1E2, DBF4B, IFI6, EIF4EBP2, CRMP1, POU5F1P4, PCED1B, ARL6IP5, MUTYH, CLPSL1, PECR, NATD1, KBTBD3, DNAJC22, MIR1204, L3MBTL2, CYTL1, C1QTNF2, LOC153684, LOC100289495, DCHS1, IMPA1,
PDE7B, MVD, NDUFS4, NCKAP1, CENPV, MIR618, MBTD1, LINC00115, NETO1, HNRNPA0, FAIM2, LOC284412, NOP16, CENPF, AIFM3, ENOX2, MPV17L2, KANSL2, HEATR5A, GIPC2, PITRM1, LOC100190986, NCOR1, ADO, BCO1,
LOC643339, LDAH, EIF3CL, NGLY1, MECP2, ANKRD10, EBP, FUNDC1, NMBR, BTNL10P, HADHA, CSTF3, CAMK1G, FGF5, NDUFAF8, CAPZA2, AVEN, CDCA7L, NEU3, H2AC12, MMS19, SNHG28, FHOD1, MIR345, KLHL7,
INHBB, NINL, DKK3, CKAP4, LAS1L, NBEA, BTF3, KIRREL2, MICU3, DLL3, FYN, ANKFY1, FOXD2, BFAR, ANKK1, LOC100129518, AP1S2, LTN1, LUZP6, HAPLN3, MIR3180-4, MVP, MAPK1, MCTS1, PAX8,
NDRG2, MXRA8, CDS2, MSTO1, CHST9, LOC100287042, MRPL55, DNAJB12, CADPS2, COX18, PGP, POP5, NUFIP1, MIR147B, AZIN2, DNAJC27-AS1, ARPIN, HERC5, ITGA8, CHRNA7, FNDC3A, WDCP, LAMTOR4, NFYB, INKA1,
GALNT2, CCT5, C1orf56, OGFR, MFN2, CCDC42, CHRNG, MTFR1, GBP7, MIR942, NPPB, CPNE2, C1orf159, ADH5, NEDD8, GALR3, GPD2, COL8A2, ILRUN, IKBKB, GLIS2, EPM2A, NEURL2, NBAS, CBR1,
GOT1, LPIN1, LOC284950, BRK1, CDKN1B, NAT2, CCR7, DXO, HTR5A, HPCA, CASK, SMIM26, MRPS2, ABHD17C, HIGD2A, CLIP4, MIR1250, ARFGAP3, LYST, ALX3, ADGRE5, ABHD17B, LINC00092, LRRC52, GCNT3,
MED11, PCMTD2, AP1S3, POC1B, S1PR3, BMP2, COL1A1, TMEM250, ABCD4, JAG1, PFN3, CCDC22, GPSM2, CA7, GFRA1, GINS3, LDOC1, LINC00309, ATG2A, CDC23, ESRRG, ARL4A, FN3KRP, KIFC3, P4HA3,
NPHP3, CTNNBL1, ALKBH7, FXN, EDRF1, POGK, CNST, ATP2A3, NANP, DBI, LRP6, KLHDC2, CHFR, MED4, ARHGEF37, MTFP1, LRRC25, MRPS15, MTTP, MATCAP1, VPS50, FAM168A, GMPR, DEPP1, HECTD2,
MRPL23, PCMTD1, APOO, HOXB8, HMGA1, VCF2, TESMIN, TOP6BL, IVD, AAMP, BBIP1, ANKRD36B, H4C1, A4GALT, FAM168B, HHAT, NAGA, ADGRG1, ANKRD20A2P, H2AC4, IQSEC2, MAGEF1, LRP11, MSI1, ETV1,
LHX5, ADRA1A, KRABD4, NPFFR1, COG8, MIR3615, FAHD2B, MIR3935, LOXL4, EEF2KMT, ITPK1, LOC285484, CNIH4, NCS1, MED26, POLR2J2, IQCE, AMOTL2, COL4A6, DHX57, ABCC11, PCDH18, LOC100130700, MKRN1, FAM86DP,
LIN28B, FAM86FP, FBRSL1, ERC2, CSTA, KCNMB2, PFDN6, NOL10, INTS4, PLEKHM3, MIR3155B, MELK, ANLN, KCMF1, PCSK7, PLCXD2, GEM, MED8, MDP1, C11ORF48, ARL16, GATAD2A, CLCF1, CABLES2, PNPO,
HSPB1, LPA, CC2D2A, POLDIP2, DPP3, JARID2, ODR4, PLOD3, ITGB1BP1, CHN2, BBS5, ANKRD13B, C9orf50, ATF1, MFSD2B, INSIG2, NAE1, HDAC2, MAP1LC3C, LTK, ELF3, DHX30, MAPK7, EFEMP1, DUSP7,
KMT2D, CHKB, ERICH5, C1orf94, ALDH1A1, DMTN, ATG9B, MIR2861, GLG1, ALDH3A2, FAM131A, ANKRD37, IFNLR1, GPNMB, KCNN3, KIAA0040, MACROH2A1, DSTN, LOH12CR2, IL13RA1, LINC00114, FXYD6-FXYD2, MFSD12, ITGAL, CACNA1F,
KCNMB4, DDIT4, DCAF7, GPATCH2L, ANKRD31, CCNJL, FHIP2A, FBXO24, AIFM2, MIR23AHG, FRMD5, GUCA2A, NOC2L, FAM3B, CPNE3, HID1, GPR12, KLHL6, CCDC110, MIR130B, MAP3K11, OSER1, MAP10, HINFP, ABI1,
LOC63930, LONRF3, ABHD18, MSX2P1, DDHD2, GPAT4, FEV, FGF8, ALDH4A1, CCNH, PIDD1, HOGA1, COLEC12, ATP7A, MIB1, GRID2, LINC02249, ERVK13-1, GLIPR2, PLPP6, ARMC3, MRPS11, ATP5PO, INGX, GUSB,
EIF2B2, CCNB2, PLA2G4C, HMMR, FOXF2, MIR611, KCNS1, PDHB, ACP3, CARM1, FOXP4, PFDN5, MESD, DHX38, ISY1-RAB43, PIK3C3, GNL3L, LARP4B, LOC100131347, PLXDC1, PCYT1A, EIF3C, H2AC7, NR3C2, IFTAP,
ADAT1, ATIC, MED28, FXYD4, MIR3122, MAGEA6, CCDC117, CUTC, HMGA2, ID2, INTS9, MIR153-1, LINC00051, PCOLCE2, GAS2L1, NFIC, LIMCH1, MIR4488, ANKRD13C, CSGALNACT1, DLX3, HPS5, HOXA11, DRC8, HPS6,
IRF2BPL, LOC100133920, MKI67, EMC7, PLCL2, LOC100507634, GLIS3, C17orf58, POM121L8P, DHTKD1, EIF1, EIF2B4, FBXW10, NPB, CHURC1-FNTB, B4GALNT3, KLF7, CD28, ANGPTL1, PKDCC, AJM1, LDLRAP1, INTS2, BET1L, COL6A1,
OSBPL11, KCNC2, CETN3, MIR1184-3, NR3C1, CTDSP1, MAPK3, FLT3LG, ATG16L1, METTL25, NACC2, HSP90AB1, MIR3188, CCN2, NMD3, DCBLD1, CACNA1C, BTN2A3P, CORO1A, DPYSL2, DELE1, RETREG3, BMP1, BMP8A, FEM1C,
HMX2, GOLGA7B, GRM8, MOCOS, DENND4B, GSKIP, EIF3B, NOP53, ITGB1, COA5, C3, CHD9, PAIP2B, HECTD4, IL3RA, FKBP10, LSM3, LOC730101, CCDC24, CTSZ, P2RX4, DAGLB, CCNE1, EPM2AIP1, LYRM7,
C1QTNF6, EPHB3, FBXL2, AUH, DDTL, CCDC89, HP, MOGAT3, INTS4P2, GABRE, PDK1, ADAMTS10, CRACR2A, EP300, FANCL, CCAR1, MIR503, MPHOSPH10, ARID3A, HDAC6, ACADS, APOBEC3D, TRMT9B, AGPS, LOC644656,
C9orf72, MIR3913-1, LRRC59, GMDS, PIP5K1B, DNAJC9, MPDU1, IL15, DLAT, LOC100507557, PEX11A, MID1IP1, CDK5RAP3, BAP1, OTOS, FAM167B, NACC1, GPN3, LARP1, PIK3R3, LINC00612, ABHD13, ISLR2, PHYKPL, AMFR,
NDUFAF5, HILPDA, DRG2, CAMSAP2, LANCL2, AEN, DDIT4L, NUP188, COL9A3, NTRK1, EDF1, NFKBID, HDAC5, GNG12, IL22RA2, LOC389906, HSD17B1, NRBP2, OPTN, MED20, PPIAL4C, CCNC, IRF2BP2, BRME1, PCDHGB7,
AQP7P3, MBD6, CADPS, CRAT, PLEKHG5, MIR100, PCP4L1, JPX, NRP1, KIAA1614, PDCD2, ASIC4, IFITM2, MYO1A, HPS3, CADM2, CCDC43, CDK2AP1, NCAPH, MTMR11, CTNND2, MIR3142, MIR1251, TEKTIP1, CLEC18C,
COQ4, HOATZ, PM20D2, MICAL3, NDUFS7, LEF1, DNAAF8, MGAT5, NOM1, MIR4449, GPT2, PCGF6, OSBPL5, CTDSPL2, SANBR, MIR3613, ACSL3, ADRB1, CTCFL, CDC6, MRGBP, MGST1, FBXW2, CRPPA, NELFCD,
MIR4733, BTBD9, CEP112, INPP5E, PLD2, BICC1, CBR3, LINC00482, FGD2, POGLUT1, LINC03033, MIR5100, KREMEN1, DUSP26, HNRNPM, POLE2, ALKBH5, HLA-DRB5, NOTCH2, EME2, NDST2, CHCHD2, DCP1B, CILP2, ERO1B

Gene set: SIN3A
SIN3 transcription regulator family member A. The protein encoded by this gene is a transcriptional regulatory protein. It contains paired amphipathic helix (PAH) domains, which are important for protein-protein interactions and may mediate repression by the Mad-Max complex. [provided by RefSeq, Jul 2008] (NCBI Entrez Gene Database, 25942)
Link: http://www.ncbi.nlm.nih.gov/gene/25942
